Organism: Homo sapiens
Source: CellMarker 2.0
Tissue: Salivary gland
Condition: Mucoepidermoid Carcinoma

Marker genes (3):
- BMI1 (BMI1 proto-oncogene, polycomb ring finger): experiment (PMID 27131799)
- CD44 (CD44 molecule (IN blood group)): experiment (PMID 27131799)
- NANOG (Nanog homeobox): experiment (PMID 27131799)

Cell type: Stem cell, Salivary gland, Mucoepidermoid Carcinoma
Cell Ontology: CL:0000034
Papers: Embryonic stem cells markers Oct4 and Nanog correlate with perineural invasion in human salivary gland mucoepidermoid carcinoma. Journal of oral pathology & medicine : official publication of the International Association of Oral Pathologists and the American Academy of Oral Pathology 2016 (PMID 27131799)
